# XPA (XPA, DNA damage recognition and repair factor)

Organism: Homo sapiens
Source: ChEA3, GTEx co-expression library
Content: the 300 genes whose expression follows the factor's most closely across GTEx samples

Co-expressed genes (300):
SMAD9, BMPR1A, ZMYND11, GPR21, IMMP2L, SELENOM, ZNF639, RBPMS, NFIA, RNF180, LMOD1, ESD, FUBP3, SDC2, MYL9, CLN5, WWTR1-AS1, CCDC9B, KCNMB1, COX20, CZIB, METTL24, GTF2IRD2B, LINC01278, CALD1,
KCNQ4, PDE5A, TPM2, SCUBE3, CRYZL1, RAP1A, SPEG, ARHGEF17, TOR1AIP1, MSRB3, TGFB1I1, GTF2IRD2, MYH11, SORBS1, VEZT, SMTN, ZBTB4, DSTN, PPP1CB, LIFR-AS1, WWTR1, SBDSP1, TCF7L1, SPOP, LUC7L2,
PPP1R12A, ZFHX3, SPIN2B, IRAG1, KLHDC1, PRUNE2, LPP, ITGA9, MANBAL, CSRP1, IFT25, HECTD2, PCNP, PRDM11, LURAP1, COMMD6, CD27-AS1, ARHGAP10, KCNMA1, DIP2C, SETBP1, ILK, PRDM16, ANGPTL1, RWDD1,
SBDS, DIXDC1, NSMCE4A, CAPN7, MRGPRF-AS1, FERMT2, FOXP2, DORIP1, SIX5, CTF1, KANK2, STAU1, SMAD4, TRMT61A, ZC4H2, PPP1R14A, TRMT10B, MYOCD, PDZRN3, SENP6, TMEM245, ARHGEF25, CSPG4, ZFAND1, FAM185A,
SETD1B, FLNA, PALLD, RAB23, FOXP1, PDZRN4, TAGLN, MXRA7, EBF4, CBY1, SH3BGRL, PCDH7, LDLRAD2, NPNT, SLMAP, INAFM2, TSTD3P, ADAMTS9-AS2, C10orf143, MYL6, CNN1, TTC23, FAM20B, SERTAD4-AS1, CCND2-AS1,
SYF2, GOLGA8R, SOD3, CXCL16, HYKK, RNF217-AS1, COPZ2, DHX35, SCMH1, JPT1, MBNL1-AS1, PPP1R12B, GPC4, HOOK3, METTL5, TMEM50B, SSBP2, GATAD2A, ST7-AS1, PDLIM7, PGM5, MRGPRF, MYLK, LIMS2, SYNM,
PCSK7, TNFSF12, FBXL22, C21orf140, PRKG1, CPQ, FTX, RAB30-DT, RRAGB, C1QTNF7, CRTC3, TBC1D1, LZTS2, SLC20A2, CC2D2A, RNU6-8, DCUN1D4, RRAS, TAF9B, EML1, SYNPO2, KCTD10, MIR4458HG, ALDH1B1, CCDC102A,
TTLL4, SDCCAG8, KLHL42, TCEAL1, PIN4, YY1, GALNS, SETMAR, ARHGAP6, CPXM2, ZNF280D, CDPF1, RANGAP1, FAM120AOS, FANCA, LTBP3, UFSP2, ITGA1, DCAF8, UBE2Q2, PTBP2, CHMP3, CUEDC1, DPYSL3, AFF1,
SVIL, TTC28-AS1, GOLGA8Q, TMEM8B, BCAP29, C5orf24, TOB2, DACT3, LSM14A, SNX1, TEAD3, ITGB3, GINM1, LRCH2, TMEM47, TSPAN2, BAG2, TNS1, KLHDC2, ZNF343, C1orf54, CSNK1G2, ACTN1, CAMK2G, TSHR,
ADH5, SLC12A2-DT, FHL1, RAB34, BBS1, SSPN, ZNF34, USP16, CRTAP, SLC25A21-AS1, RTL8B, NFYB, AKT3, DUSP18, PCDHB10, TYW3, PRORSD1P, MIR497HG, TBC1D10B, NCKAP1, TACC3, SRPK1, ZNF790-AS1, PLXNB1, BTC,
IPO8, GPALPP1, COMMD7, C11orf58, CWF19L2, LGALS8, SRF, KATNB1, MIR100HG, COL8A2, ZNF580, NAV2, VEZF1, ZNF615, CCDC107, ABL1, MSANTD2, ESYT2, ZNF626, SMG7, BDH2, ZNF32, ZHX3, KIF13A, LARP7,
ZNF527, RPS6KA6, MPPED2, CSRP2, TWSG1, ZBTB8A, ENY2, ENTREP1, ITPR1, DMD, CREB3L2, PKD2, ST6GAL2, FOXE1, ZNF727, CTPS2, ACTA2, TLN1, CBX7, MARVELD1, MEI1, ARMCX4, MTR, HOXA2, ANKRA2
